mir27b
Homo sapiens, Harmonizome dataset GeneRIF Biological Term Annotations

Set type: biological term
Association: gene-biological term associations from literature-supported statements describing functions of genes
Measurement: association by literature curation

Genes (19):
ADORA2B, CCNT1, DPYD, HGF, LIMK1, MIR130A, MIR200C, MIR21, MIR210, MIR23B, MIR27A, MIR27B, MMP13, PPARA, PPARG, ST14, TNF, TPT1, VEGFC
